distal phalanx
Mus musculus, Alliance of Genome Resources curated wild-type expression

Identifier: EMAPA:35287
Parent terms: part of phalanx
Child terms with annotated genes: forelimb distal phalanx (1)
Aspect: anatomical structure

Genes expressed here (2):
- Tagln2 (transgelin 2): (TS28, immunohistochemistry) PMID:12049783
- Plec (plectin): (TS27, immunohistochemistry) PMID:38928066

Further genes annotated to more specific terms (1):
- Hoxa13 (homeobox A13)
